Organism: Homo sapiens
Source: Probes & Drugs

Targets (5):
- PTPN11 (protein tyrosine phosphatase non-receptor type 11): biochemical pActivity 5.67
- PTPN6 (protein tyrosine phosphatase non-receptor type 6): biochemical pActivity 5.61
- PTPN1 (protein tyrosine phosphatase non-receptor type 1): biochemical pActivity 7.3
- PTPN2 (protein tyrosine phosphatase non-receptor type 2): biochemical pActivity 6.12
- PTPRF (protein tyrosine phosphatase receptor type F): biochemical pActivity 4.9

Compound: PTP1B-IN-2
